Organism: Candida albicans SC5314
Source: Candida Genome Database phenotype annotations

Genes whose perturbation gives this phenotype (1):
- BGL2 (glucan 1,3-beta-glucosidase): null, homozygous diploid, classical genetics, normal cell wall mannan content PMID:9043114

Phenotype: chemical compound accumulation: normal (mannan)
Parent terms: is a chemical compound accumulation: normal
